Set: PMC8438179-DataSheet2.xlsx-WFA Up NeuroCoV Vs IIH monoMEta-Unnamed 1
Species: Homo sapiens
Database: Enrichr library Rummagene signatures
Study: PMC8438179
Set type: gene sets mined from supplementary tables of open-access papers
Resource: https://rummagene.com/

Labelled up (15):
- CBR1 (carbonyl reductase 1)
- CD9 (CD9 molecule)
- CST7 (cystatin F)
- EDF1 (endothelial differentiation related factor 1)
- FDX1 (ferredoxin 1)
- FLOT1 (flotillin 1)
- GSTP1 (glutathione S-transferase pi 1)
- HOMER3 (homer scaffold protein 3)
- KLRB1 (killer cell lectin like receptor B1)
- PPIB (peptidylprolyl isomerase B)
- S100A10 (S100 calcium binding protein A10)
- S100A8 (S100 calcium binding protein A8)
- S100A9 (S100 calcium binding protein A9)
- SERPINA1 (serpin family A member 1)
- TSPO (translocator protein)
